PDCD5 (Homo sapiens): relations recorded in curated interaction databases

PDCD5 interacts with ACP5 (IntAct/BioGRID/HPRD) [PMID 16169070]; ARF1 (DIP) [PMID 21572988]; ARRDC5 (BioGRID) [PMID 25603536]; ATP1B1 (BioGRID) [PMID 25603536]; BAP1 (BioGRID) [PMID 35446349]; BCKDK (IntAct/BioGRID) [PMID 32707033]; BRD4 (BioGRID) [PMID 32416067]; CALCOCO2 (BioGRID) [PMID 33545068]; CASTOR2 (BioGRID) [PMID 35831314]; CCDC8 (DIP) [PMID 21572988]; CCNF (BioGRID) [PMID 33729478, 36114006]; CCT2 (DIP/BioGRID) [PMID 21572988, 35271311]; CCT3 (DIP/BioGRID) [PMID 21572988, 35271311]; CCT4 (BioGRID) [PMID 35271311]; CCT5 (BioGRID) [PMID 35271311]; CCT6A (DIP/BioGRID) [PMID 21572988, 35271311]; CCT6B (DIP) [PMID 21572988]; CCT7 (DIP/BioGRID) [PMID 21572988, 35271311]; CCT8 (BioGRID) [PMID 35271311]; CDC42 (BioGRID) [PMID 31478661]; CDK10 (IntAct/BioGRID) [PMID 32707033]; CEP126 (IntAct/BioGRID/HPRD) [PMID 16169070]; CETN2 (IntAct/BioGRID) [PMID 26638075]; CFTR (IntAct) [PMID 36012204]; CUL1 (DIP) [PMID 21572988].
PDCD5 interacts with CUL2 (DIP) [PMID 21572988]; CUL7 (DIP) [PMID 21572988]; CWC27 (BioGRID) [PMID 35831314]; EEF1AKMT3 (BioGRID) [PMID 23349634]; EEF1G (IntAct/BioGRID/HPRD) [PMID 16169070]; EIF1B (IntAct) [PMID 17353931]; FANCI (BioGRID) [PMID 35831314]; FBXW8 (IntAct/DIP/BioGRID) [PMID 21572988]; FN1 (IntAct/BioGRID) [PMID 19738201]; FZR1 (BioGRID) [PMID 33306668]; GBF1 (BioGRID) [PMID 31519766]; HDAC1 (IntAct/BioGRID) [PMID 31980649]; HLA-B (IntAct) [PMID 17353931]; HTRA4 (IntAct/BioGRID) [PMID 31470122]; IKBKE (IntAct) [PMID 17353931]; IMMP1L (IntAct/BioGRID) [PMID 31617661]; KAT5 (IntAct/BioGRID/HPRD) [PMID 16169070, 19308289]; KDM1A (IntAct/BioGRID) [PMID 23455924]; KLF8 (IntAct/BioGRID) [PMID 35140242]; LMNA (BioGRID) [PMID 22412018]; LRIF1 (BioGRID/HPRD) [PMID 16169070]; MAP3K7 (IntAct/BioGRID) [PMID 32707033]; MAPT (IntAct) [PMID 35063084]; MCC (IntAct) [PMID 17353931]; MDM2 (BioGRID) [PMID 22914926].
PDCD5 interacts with MOB3C (BioGRID) [PMID 37536630]; NAA40 (BioGRID) [PMID 33916271]; NUDT3 (IntAct/BioGRID) [PMID 21900206]; OBSL1 (DIP) [PMID 21572988]; OTUB1 (IntAct) [PMID 26752685]; OTUD5 (BioGRID) [PMID 25499082]; PDCL3 (BioGRID) [PMID 35271311]; PFDN5 (DIP) [PMID 21572988]; PHOSPHO1 (IntAct/BioGRID) [PMID 28330616]; PICK1 (IntAct/BioGRID) [PMID 32296183]; PKDCC (IntAct/BioGRID) [PMID 32707033]; PRKAG3 (IntAct/BioGRID) [PMID 32707033]; PRKCZ (IntAct/BioGRID) [PMID 32707033]; PRKD2 (IntAct/BioGRID) [PMID 32707033]; PRNP (IntAct/BioGRID) [PMID 29791485]; RAD18 (IntAct/BioGRID) [PMID 32296183]; RAF1 (BioGRID) [PMID 36244648]; RIF1 (IntAct) [PMID 16169070]; SAMM50 (BioGRID) [PMID 32877691]; SKP1 (DIP) [PMID 21572988]; STAU1 (BioGRID) [PMID 36232890]; STMN1 (BioGRID) [PMID 26344197]; TCEAL1 (IntAct/BioGRID) [PMID 19615732]; TIPARP (BioGRID) [PMID 35439318]; TNIK (IntAct) [PMID 17353931].
PDCD5 interacts with TP53 (BioGRID) [PMID 22914926, 25499082, 36578176]; TRIM35 (IntAct/BioGRID) [PMID 32296183]; TRIM67 (BioGRID) [PMID 36215168]; TRIP13 (DIP) [PMID 21572988]; TSSK3 (IntAct/BioGRID) [PMID 32707033]; TUBA1A (IntAct/BioGRID) [PMID 29568061]; TUBA1B (BioGRID) [PMID 35271311]; TUBB4B (BioGRID) [PMID 35271311]; TUBG1 (IntAct/BioGRID) [PMID 23443559, 29568061]; UBE2D3 (IntAct/BioGRID) [PMID 21900206]; UTP14A (IntAct/BioGRID/HPRD) [PMID 16169070]; VBP1 (DIP) [PMID 21572988]; VHL (IntAct/BioGRID) [PMID 17353931, 24469044]; YAF2 (BioGRID) [PMID 25603536]; ZRANB1 (BioGRID) [PMID 35944360].